# regulation of Ras protein signal transduction

Organism: Aspergillus nidulans FGSC A4
Source: Gene Ontology annotations
Aspect: biological process
Evidence codes: IBA biological aspect of ancestor; IEA electronic annotation

Any process that modulates the frequency, rate or extent of Ras protein signal transduction.

Genes annotated directly (2):
- sly1 (syntaxin-binding protein): involved in, IEA
- ANIA_08404 (YbhB/YbcL family Raf kinase inhibitor-like protein): involved in, IBA

Further genes annotated to more specific terms (2):
- capA (adenylate cyclase-binding protein)
- ANIA_04998 (protein gapA)

Identifier: GO:0046578
Parent terms: is a regulation of small GTPase mediated signal transduction
Regulates: regulates Ras protein signal transduction
Child terms with annotated genes: positive regulation of Ras protein signal transduction (1); negative regulation of Ras protein signal transduction (1)
